microRNA set: sequence-specific double-stranded DNA binding (GO:1990837) (part 1 of 2)
Species: Homo sapiens
Database: miEAA, GO Annotations indirect mature

microRNAs (2354):
hsa-let-7a-2-3p, hsa-let-7a-3p, hsa-let-7a-5p, hsa-let-7b-3p, hsa-let-7b-5p, hsa-let-7c-3p, hsa-let-7c-5p, hsa-let-7d-5p, hsa-let-7e-5p, hsa-let-7f-1-3p, hsa-let-7f-2-3p, hsa-let-7f-5p, hsa-let-7g-3p, hsa-let-7g-5p, hsa-let-7i-5p, hsa-miR-1-3p, hsa-miR-1-5p, hsa-miR-100-3p, hsa-miR-100-5p, hsa-miR-101-3p, hsa-miR-101-5p, hsa-miR-103a-2-5p, hsa-miR-103a-3p, hsa-miR-103b, hsa-miR-105-5p,
hsa-miR-106a-3p, hsa-miR-106a-5p, hsa-miR-106b-3p, hsa-miR-106b-5p, hsa-miR-107, hsa-miR-10a-3p, hsa-miR-10a-5p, hsa-miR-10b-3p, hsa-miR-10b-5p, hsa-miR-1178-3p, hsa-miR-1178-5p, hsa-miR-1179, hsa-miR-1180-3p, hsa-miR-1180-5p, hsa-miR-1181, hsa-miR-1183, hsa-miR-1184, hsa-miR-1185-1-3p, hsa-miR-1185-2-3p, hsa-miR-1185-5p, hsa-miR-1193, hsa-miR-1197, hsa-miR-1199-3p, hsa-miR-1199-5p, hsa-miR-1200,
hsa-miR-1202, hsa-miR-1203, hsa-miR-1205, hsa-miR-1206, hsa-miR-1207-3p, hsa-miR-1207-5p, hsa-miR-1208, hsa-miR-122-5p, hsa-miR-1224-3p, hsa-miR-1224-5p, hsa-miR-1225-3p, hsa-miR-1226-3p, hsa-miR-1226-5p, hsa-miR-1227-3p, hsa-miR-1227-5p, hsa-miR-1228-3p, hsa-miR-1228-5p, hsa-miR-1229-3p, hsa-miR-1229-5p, hsa-miR-122b-3p, hsa-miR-122b-5p, hsa-miR-1231, hsa-miR-1233-3p, hsa-miR-1233-5p, hsa-miR-1234-3p,
hsa-miR-1236-3p, hsa-miR-1236-5p, hsa-miR-1237-3p, hsa-miR-1237-5p, hsa-miR-1238-3p, hsa-miR-1238-5p, hsa-miR-124-3p, hsa-miR-124-5p, hsa-miR-1245a, hsa-miR-1245b-3p, hsa-miR-1246, hsa-miR-1247-3p, hsa-miR-1247-5p, hsa-miR-1248, hsa-miR-1249-3p, hsa-miR-1249-5p, hsa-miR-1250-3p, hsa-miR-1250-5p, hsa-miR-1251-3p, hsa-miR-1251-5p, hsa-miR-1252-3p, hsa-miR-1252-5p, hsa-miR-1253, hsa-miR-1255a, hsa-miR-1255b-2-3p,
hsa-miR-1255b-5p, hsa-miR-1256, hsa-miR-1257, hsa-miR-1258, hsa-miR-125a-3p, hsa-miR-125a-5p, hsa-miR-125b-1-3p, hsa-miR-125b-2-3p, hsa-miR-125b-5p, hsa-miR-126-3p, hsa-miR-126-5p, hsa-miR-1260a, hsa-miR-1260b, hsa-miR-1261, hsa-miR-1262, hsa-miR-1263, hsa-miR-1264, hsa-miR-1266-5p, hsa-miR-1267, hsa-miR-1268a, hsa-miR-1269a, hsa-miR-1269b, hsa-miR-127-3p, hsa-miR-127-5p, hsa-miR-1270,
hsa-miR-1271-3p, hsa-miR-1271-5p, hsa-miR-1273c, hsa-miR-1273h-5p, hsa-miR-1275, hsa-miR-1276, hsa-miR-1277-5p, hsa-miR-1279, hsa-miR-128-1-5p, hsa-miR-128-2-5p, hsa-miR-128-3p, hsa-miR-1281, hsa-miR-1283, hsa-miR-1284, hsa-miR-1285-3p, hsa-miR-1285-5p, hsa-miR-1286, hsa-miR-1287-3p, hsa-miR-1287-5p, hsa-miR-1288-3p, hsa-miR-1288-5p, hsa-miR-1289, hsa-miR-129-1-3p, hsa-miR-129-2-3p, hsa-miR-129-5p,
hsa-miR-1290, hsa-miR-1291, hsa-miR-1292-3p, hsa-miR-1292-5p, hsa-miR-1293, hsa-miR-1294, hsa-miR-1295a, hsa-miR-1295b-3p, hsa-miR-1295b-5p, hsa-miR-1296-3p, hsa-miR-1296-5p, hsa-miR-1297, hsa-miR-1298-5p, hsa-miR-1299, hsa-miR-1301-3p, hsa-miR-1302, hsa-miR-1303, hsa-miR-1304-3p, hsa-miR-1304-5p, hsa-miR-1305, hsa-miR-1306-5p, hsa-miR-1307-3p, hsa-miR-130a-3p, hsa-miR-130a-5p, hsa-miR-130b-3p,
hsa-miR-130b-5p, hsa-miR-132-3p, hsa-miR-1321, hsa-miR-1323, hsa-miR-1324, hsa-miR-133a-3p, hsa-miR-133a-5p, hsa-miR-133b, hsa-miR-134-3p, hsa-miR-134-5p, hsa-miR-1343-3p, hsa-miR-1343-5p, hsa-miR-135a-3p, hsa-miR-135a-5p, hsa-miR-135b-5p, hsa-miR-136-3p, hsa-miR-136-5p, hsa-miR-137-3p, hsa-miR-138-1-3p, hsa-miR-138-2-3p, hsa-miR-138-5p, hsa-miR-139-3p, hsa-miR-139-5p, hsa-miR-140-3p, hsa-miR-140-5p,
hsa-miR-141-3p, hsa-miR-141-5p, hsa-miR-142-3p, hsa-miR-142-5p, hsa-miR-143-3p, hsa-miR-143-5p, hsa-miR-144-3p, hsa-miR-144-5p, hsa-miR-145-3p, hsa-miR-145-5p, hsa-miR-1468-3p, hsa-miR-146a-3p, hsa-miR-146a-5p, hsa-miR-146b-5p, hsa-miR-1470, hsa-miR-147a, hsa-miR-148a-3p, hsa-miR-148a-5p, hsa-miR-148b-3p, hsa-miR-148b-5p, hsa-miR-149-3p, hsa-miR-149-5p, hsa-miR-150-5p, hsa-miR-151a-3p, hsa-miR-151a-5p,
hsa-miR-151b, hsa-miR-152-3p, hsa-miR-152-5p, hsa-miR-153-3p, hsa-miR-153-5p, hsa-miR-1537-3p, hsa-miR-1537-5p, hsa-miR-1538, hsa-miR-1539, hsa-miR-154-5p, hsa-miR-155-3p, hsa-miR-155-5p, hsa-miR-1587, hsa-miR-15a-3p, hsa-miR-15a-5p, hsa-miR-15b-3p, hsa-miR-15b-5p, hsa-miR-16-1-3p, hsa-miR-16-2-3p, hsa-miR-16-5p, hsa-miR-17-3p, hsa-miR-17-5p, hsa-miR-181a-2-3p, hsa-miR-181a-3p, hsa-miR-181a-5p,
hsa-miR-181b-2-3p, hsa-miR-181b-3p, hsa-miR-181b-5p, hsa-miR-181c-3p, hsa-miR-181c-5p, hsa-miR-181d-3p, hsa-miR-181d-5p, hsa-miR-182-3p, hsa-miR-182-5p, hsa-miR-1825, hsa-miR-1827, hsa-miR-183-3p, hsa-miR-183-5p, hsa-miR-184, hsa-miR-185-3p, hsa-miR-185-5p, hsa-miR-186-3p, hsa-miR-186-5p, hsa-miR-187-3p, hsa-miR-187-5p, hsa-miR-188-3p, hsa-miR-188-5p, hsa-miR-18a-3p, hsa-miR-18a-5p, hsa-miR-18b-3p,
hsa-miR-18b-5p, hsa-miR-1908-3p, hsa-miR-1908-5p, hsa-miR-1909-3p, hsa-miR-1909-5p, hsa-miR-190a-3p, hsa-miR-190a-5p, hsa-miR-190b-5p, hsa-miR-191-5p, hsa-miR-1910-3p, hsa-miR-1910-5p, hsa-miR-1911-3p, hsa-miR-1912-3p, hsa-miR-1913, hsa-miR-1914-3p, hsa-miR-1915-3p, hsa-miR-1915-5p, hsa-miR-192-3p, hsa-miR-192-5p, hsa-miR-193a-3p, hsa-miR-193a-5p, hsa-miR-193b-3p, hsa-miR-193b-5p, hsa-miR-194-3p, hsa-miR-194-5p,
hsa-miR-195-3p, hsa-miR-195-5p, hsa-miR-196a-3p, hsa-miR-196a-5p, hsa-miR-196b-5p, hsa-miR-197-3p, hsa-miR-197-5p, hsa-miR-1972, hsa-miR-1976, hsa-miR-198, hsa-miR-199a-3p, hsa-miR-199a-5p, hsa-miR-199b-3p, hsa-miR-199b-5p, hsa-miR-19a-3p, hsa-miR-19a-5p, hsa-miR-19b-1-5p, hsa-miR-19b-2-5p, hsa-miR-19b-3p, hsa-miR-200a-3p, hsa-miR-200a-5p, hsa-miR-200b-3p, hsa-miR-200b-5p, hsa-miR-200c-3p, hsa-miR-200c-5p,
hsa-miR-202-3p, hsa-miR-202-5p, hsa-miR-203a-3p, hsa-miR-203a-5p, hsa-miR-203b-3p, hsa-miR-203b-5p, hsa-miR-204-3p, hsa-miR-204-5p, hsa-miR-205-3p, hsa-miR-205-5p, hsa-miR-2052, hsa-miR-2053, hsa-miR-2054, hsa-miR-206, hsa-miR-208a-5p, hsa-miR-208b-5p, hsa-miR-20a-3p, hsa-miR-20a-5p, hsa-miR-20b-3p, hsa-miR-20b-5p, hsa-miR-21-3p, hsa-miR-21-5p, hsa-miR-210-3p, hsa-miR-210-5p, hsa-miR-211-3p,
hsa-miR-211-5p, hsa-miR-2110, hsa-miR-2113, hsa-miR-2114-3p, hsa-miR-2114-5p, hsa-miR-2115-3p, hsa-miR-2115-5p, hsa-miR-2116-3p, hsa-miR-2116-5p, hsa-miR-2117, hsa-miR-212-3p, hsa-miR-212-5p, hsa-miR-214-3p, hsa-miR-214-5p, hsa-miR-215-3p, hsa-miR-215-5p, hsa-miR-216a-3p, hsa-miR-216a-5p, hsa-miR-216b-3p, hsa-miR-216b-5p, hsa-miR-217-5p, hsa-miR-218-1-3p, hsa-miR-218-2-3p, hsa-miR-218-5p, hsa-miR-219a-1-3p,
hsa-miR-219a-2-3p, hsa-miR-219a-5p, hsa-miR-219b-3p, hsa-miR-22-3p, hsa-miR-22-5p, hsa-miR-221-3p, hsa-miR-221-5p, hsa-miR-222-3p, hsa-miR-222-5p, hsa-miR-223-3p, hsa-miR-223-5p, hsa-miR-224-3p, hsa-miR-224-5p, hsa-miR-2276-3p, hsa-miR-2276-5p, hsa-miR-2277-3p, hsa-miR-2277-5p, hsa-miR-2278, hsa-miR-2355-3p, hsa-miR-2355-5p, hsa-miR-2392, hsa-miR-23a-3p, hsa-miR-23a-5p, hsa-miR-23b-3p, hsa-miR-23b-5p,
hsa-miR-23c, hsa-miR-24-1-5p, hsa-miR-24-2-5p, hsa-miR-24-3p, hsa-miR-2467-3p, hsa-miR-2467-5p, hsa-miR-25-3p, hsa-miR-25-5p, hsa-miR-2681-5p, hsa-miR-2682-3p, hsa-miR-2682-5p, hsa-miR-26a-1-3p, hsa-miR-26a-2-3p, hsa-miR-26a-5p, hsa-miR-26b-3p, hsa-miR-26b-5p, hsa-miR-27a-3p, hsa-miR-27b-3p, hsa-miR-27b-5p, hsa-miR-28-3p, hsa-miR-28-5p, hsa-miR-2909, hsa-miR-296-3p, hsa-miR-296-5p, hsa-miR-297,
hsa-miR-298, hsa-miR-299-3p, hsa-miR-299-5p, hsa-miR-29a-3p, hsa-miR-29a-5p, hsa-miR-29b-1-5p, hsa-miR-29b-2-5p, hsa-miR-29b-3p, hsa-miR-29c-3p, hsa-miR-300, hsa-miR-301a-3p, hsa-miR-301a-5p, hsa-miR-301b-3p, hsa-miR-301b-5p, hsa-miR-302a-3p, hsa-miR-302a-5p, hsa-miR-302b-3p, hsa-miR-302b-5p, hsa-miR-302c-3p, hsa-miR-302c-5p, hsa-miR-302d-3p, hsa-miR-302d-5p, hsa-miR-302e, hsa-miR-302f, hsa-miR-3064-3p,
hsa-miR-3064-5p, hsa-miR-3065-3p, hsa-miR-3065-5p, hsa-miR-3074-3p, hsa-miR-3074-5p, hsa-miR-30a-3p, hsa-miR-30a-5p, hsa-miR-30b-3p, hsa-miR-30b-5p, hsa-miR-30c-1-3p, hsa-miR-30c-2-3p, hsa-miR-30c-5p, hsa-miR-30d-3p, hsa-miR-30d-5p, hsa-miR-30e-3p, hsa-miR-30e-5p, hsa-miR-31-3p, hsa-miR-31-5p, hsa-miR-3116, hsa-miR-3117-3p, hsa-miR-3117-5p, hsa-miR-3119, hsa-miR-3120-3p, hsa-miR-3120-5p, hsa-miR-3121-3p,
hsa-miR-3121-5p, hsa-miR-3122, hsa-miR-3123, hsa-miR-3124-3p, hsa-miR-3125, hsa-miR-3126-5p, hsa-miR-3127-3p, hsa-miR-3127-5p, hsa-miR-3128, hsa-miR-3129-3p, hsa-miR-3129-5p, hsa-miR-3130-3p, hsa-miR-3131, hsa-miR-3132, hsa-miR-3133, hsa-miR-3134, hsa-miR-3135a, hsa-miR-3135b, hsa-miR-3136-3p, hsa-miR-3137, hsa-miR-3139, hsa-miR-3140-3p, hsa-miR-3140-5p, hsa-miR-3141, hsa-miR-3143,
hsa-miR-3144-3p, hsa-miR-3144-5p, hsa-miR-3145-3p, hsa-miR-3145-5p, hsa-miR-3146, hsa-miR-3147, hsa-miR-3148, hsa-miR-3149, hsa-miR-3150a-3p, hsa-miR-3150a-5p, hsa-miR-3150b-3p, hsa-miR-3150b-5p, hsa-miR-3151-3p, hsa-miR-3151-5p, hsa-miR-3152-3p, hsa-miR-3152-5p, hsa-miR-3153, hsa-miR-3154, hsa-miR-3155a, hsa-miR-3155b, hsa-miR-3156-3p, hsa-miR-3156-5p, hsa-miR-3157-3p, hsa-miR-3157-5p, hsa-miR-3158-3p,
hsa-miR-3158-5p, hsa-miR-3159, hsa-miR-3160-3p, hsa-miR-3160-5p, hsa-miR-3161, hsa-miR-3162-3p, hsa-miR-3162-5p, hsa-miR-3163, hsa-miR-3164, hsa-miR-3165, hsa-miR-3166, hsa-miR-3167, hsa-miR-3168, hsa-miR-3169, hsa-miR-3170, hsa-miR-3173-3p, hsa-miR-3173-5p, hsa-miR-3174, hsa-miR-3175, hsa-miR-3176, hsa-miR-3177-3p, hsa-miR-3177-5p, hsa-miR-3178, hsa-miR-3179, hsa-miR-3180,
hsa-miR-3180-3p, hsa-miR-3180-5p, hsa-miR-3181, hsa-miR-3182, hsa-miR-3183, hsa-miR-3184-3p, hsa-miR-3184-5p, hsa-miR-3185, hsa-miR-3187-3p, hsa-miR-3187-5p, hsa-miR-3188, hsa-miR-3189-5p, hsa-miR-3190-3p, hsa-miR-3190-5p, hsa-miR-3191-3p, hsa-miR-3191-5p, hsa-miR-3192-3p, hsa-miR-3192-5p, hsa-miR-3194-3p, hsa-miR-3194-5p, hsa-miR-3195, hsa-miR-3196, hsa-miR-3197, hsa-miR-3198, hsa-miR-3199,
hsa-miR-32-3p, hsa-miR-32-5p, hsa-miR-3200-5p, hsa-miR-3201, hsa-miR-3202, hsa-miR-320a-3p, hsa-miR-320b, hsa-miR-320c, hsa-miR-320d, hsa-miR-320e, hsa-miR-323a-3p, hsa-miR-323a-5p, hsa-miR-323b-3p, hsa-miR-323b-5p, hsa-miR-324-3p, hsa-miR-324-5p, hsa-miR-325, hsa-miR-326, hsa-miR-328-3p, hsa-miR-328-5p, hsa-miR-329-3p, hsa-miR-329-5p, hsa-miR-330-3p, hsa-miR-330-5p, hsa-miR-331-3p,
hsa-miR-331-5p, hsa-miR-335-3p, hsa-miR-335-5p, hsa-miR-337-3p, hsa-miR-337-5p, hsa-miR-338-3p, hsa-miR-338-5p, hsa-miR-339-3p, hsa-miR-339-5p, hsa-miR-33a-3p, hsa-miR-33a-5p, hsa-miR-33b-3p, hsa-miR-33b-5p, hsa-miR-340-3p, hsa-miR-340-5p, hsa-miR-342-3p, hsa-miR-342-5p, hsa-miR-345-3p, hsa-miR-345-5p, hsa-miR-346, hsa-miR-34a-3p, hsa-miR-34a-5p, hsa-miR-34b-3p, hsa-miR-34b-5p, hsa-miR-34c-3p,
hsa-miR-34c-5p, hsa-miR-3529-3p, hsa-miR-3529-5p, hsa-miR-3605-5p, hsa-miR-3606-3p, hsa-miR-3606-5p, hsa-miR-3609, hsa-miR-361-3p, hsa-miR-361-5p, hsa-miR-3611, hsa-miR-3612, hsa-miR-3613-3p, hsa-miR-3613-5p, hsa-miR-3614-3p, hsa-miR-3614-5p, hsa-miR-3615, hsa-miR-3616-3p, hsa-miR-3616-5p, hsa-miR-3617-3p, hsa-miR-3617-5p, hsa-miR-3618, hsa-miR-3619-3p, hsa-miR-3619-5p, hsa-miR-362-3p, hsa-miR-362-5p,
hsa-miR-3620-3p, hsa-miR-3620-5p, hsa-miR-3621, hsa-miR-3622a-3p, hsa-miR-3622a-5p, hsa-miR-3622b-3p, hsa-miR-3622b-5p, hsa-miR-363-3p, hsa-miR-363-5p, hsa-miR-3646, hsa-miR-3648, hsa-miR-3649, hsa-miR-3650, hsa-miR-3651, hsa-miR-3652, hsa-miR-3657, hsa-miR-3658, hsa-miR-3659, hsa-miR-365a-3p, hsa-miR-365a-5p, hsa-miR-365b-3p, hsa-miR-365b-5p, hsa-miR-3660, hsa-miR-3661, hsa-miR-3662,
hsa-miR-3663-3p, hsa-miR-3663-5p, hsa-miR-3664-3p, hsa-miR-3664-5p, hsa-miR-3665, hsa-miR-3666, hsa-miR-3667-3p, hsa-miR-3667-5p, hsa-miR-3668, hsa-miR-367-3p, hsa-miR-367-5p, hsa-miR-3670, hsa-miR-3671, hsa-miR-3672, hsa-miR-3674, hsa-miR-3675-3p, hsa-miR-3677-5p, hsa-miR-3678-3p, hsa-miR-3679-3p, hsa-miR-3679-5p, hsa-miR-3680-3p, hsa-miR-3680-5p, hsa-miR-3681-3p, hsa-miR-3681-5p, hsa-miR-3682-3p,
hsa-miR-3682-5p, hsa-miR-3683, hsa-miR-3684, hsa-miR-3685, hsa-miR-3686, hsa-miR-3688-3p, hsa-miR-3688-5p, hsa-miR-3689a-3p, hsa-miR-3689a-5p, hsa-miR-3689b-3p, hsa-miR-3689b-5p, hsa-miR-3689c, hsa-miR-3689d, hsa-miR-3689e, hsa-miR-3689f, hsa-miR-369-3p, hsa-miR-3690, hsa-miR-3691-3p, hsa-miR-3691-5p, hsa-miR-3692-3p, hsa-miR-3692-5p, hsa-miR-370-3p, hsa-miR-370-5p, hsa-miR-3714, hsa-miR-371a-3p,
hsa-miR-371a-5p, hsa-miR-371b-3p, hsa-miR-371b-5p, hsa-miR-372-3p, hsa-miR-372-5p, hsa-miR-373-3p, hsa-miR-373-5p, hsa-miR-374a-3p, hsa-miR-374a-5p, hsa-miR-374b-3p, hsa-miR-374b-5p, hsa-miR-374c-3p, hsa-miR-374c-5p, hsa-miR-375-3p, hsa-miR-376a-2-5p, hsa-miR-376a-3p, hsa-miR-376a-5p, hsa-miR-376b-3p, hsa-miR-376b-5p, hsa-miR-376c-3p, hsa-miR-376c-5p, hsa-miR-377-3p, hsa-miR-377-5p, hsa-miR-378a-3p, hsa-miR-378a-5p,
hsa-miR-378b, hsa-miR-378c, hsa-miR-378d, hsa-miR-378e, hsa-miR-378f, hsa-miR-378g, hsa-miR-378h, hsa-miR-378i, hsa-miR-378j, hsa-miR-379-3p, hsa-miR-379-5p, hsa-miR-380-3p, hsa-miR-380-5p, hsa-miR-381-3p, hsa-miR-381-5p, hsa-miR-382-3p, hsa-miR-382-5p, hsa-miR-383-3p, hsa-miR-383-5p, hsa-miR-384, hsa-miR-3907, hsa-miR-3908, hsa-miR-3909, hsa-miR-3910, hsa-miR-3911,
hsa-miR-3912-5p, hsa-miR-3913-3p, hsa-miR-3913-5p, hsa-miR-3915, hsa-miR-3916, hsa-miR-3918, hsa-miR-3919, hsa-miR-3920, hsa-miR-3921, hsa-miR-3922-3p, hsa-miR-3922-5p, hsa-miR-3923, hsa-miR-3924, hsa-miR-3925-3p, hsa-miR-3925-5p, hsa-miR-3926, hsa-miR-3927-3p, hsa-miR-3927-5p, hsa-miR-3928-3p, hsa-miR-3928-5p, hsa-miR-3929, hsa-miR-3934-3p, hsa-miR-3934-5p, hsa-miR-3935, hsa-miR-3936,
hsa-miR-3937, hsa-miR-3938, hsa-miR-3939, hsa-miR-3940-3p, hsa-miR-3940-5p, hsa-miR-3941, hsa-miR-3942-3p, hsa-miR-3942-5p, hsa-miR-3943, hsa-miR-3944-5p, hsa-miR-3945, hsa-miR-3960, hsa-miR-3972, hsa-miR-3973, hsa-miR-3974, hsa-miR-3975, hsa-miR-3976, hsa-miR-3977, hsa-miR-3978, hsa-miR-409-3p, hsa-miR-409-5p, hsa-miR-410-3p, hsa-miR-410-5p, hsa-miR-411-3p, hsa-miR-411-5p,
hsa-miR-412-3p, hsa-miR-421, hsa-miR-422a, hsa-miR-423-3p, hsa-miR-423-5p, hsa-miR-424-5p, hsa-miR-425-3p, hsa-miR-425-5p, hsa-miR-4251, hsa-miR-4252, hsa-miR-4253, hsa-miR-4254, hsa-miR-4255, hsa-miR-4256, hsa-miR-4257, hsa-miR-4258, hsa-miR-4259, hsa-miR-4260, hsa-miR-4261, hsa-miR-4262, hsa-miR-4263, hsa-miR-4264, hsa-miR-4265, hsa-miR-4266, hsa-miR-4267,
hsa-miR-4268, hsa-miR-4269, hsa-miR-4270, hsa-miR-4271, hsa-miR-4272, hsa-miR-4273, hsa-miR-4274, hsa-miR-4275, hsa-miR-4276, hsa-miR-4277, hsa-miR-4278, hsa-miR-4279, hsa-miR-4280, hsa-miR-4281, hsa-miR-4282, hsa-miR-4283, hsa-miR-4284, hsa-miR-4285, hsa-miR-4286, hsa-miR-4287, hsa-miR-4288, hsa-miR-4289, hsa-miR-429, hsa-miR-4290, hsa-miR-4291,
hsa-miR-4292, hsa-miR-4293, hsa-miR-4294, hsa-miR-4295, hsa-miR-4296, hsa-miR-4297, hsa-miR-4298, hsa-miR-4299, hsa-miR-4300, hsa-miR-4301, hsa-miR-4302, hsa-miR-4303, hsa-miR-4305, hsa-miR-4306, hsa-miR-4307, hsa-miR-4308, hsa-miR-4309, hsa-miR-431-3p, hsa-miR-431-5p, hsa-miR-4310, hsa-miR-4311, hsa-miR-4312, hsa-miR-4313, hsa-miR-4314, hsa-miR-4315,
hsa-miR-4316, hsa-miR-4317, hsa-miR-4318, hsa-miR-4319, hsa-miR-432-3p, hsa-miR-432-5p, hsa-miR-4320, hsa-miR-4322, hsa-miR-4323, hsa-miR-4324, hsa-miR-4325, hsa-miR-4326, hsa-miR-4327, hsa-miR-4328, hsa-miR-4329, hsa-miR-433-3p, hsa-miR-4330, hsa-miR-4418, hsa-miR-4420, hsa-miR-4421, hsa-miR-4422, hsa-miR-4423-3p, hsa-miR-4423-5p, hsa-miR-4425, hsa-miR-4426,
hsa-miR-4427, hsa-miR-4428, hsa-miR-4429, hsa-miR-4430, hsa-miR-4431, hsa-miR-4432, hsa-miR-4433a-3p, hsa-miR-4433a-5p, hsa-miR-4433b-3p, hsa-miR-4433b-5p, hsa-miR-4434, hsa-miR-4435, hsa-miR-4436b-3p, hsa-miR-4436b-5p, hsa-miR-4438, hsa-miR-4440, hsa-miR-4441, hsa-miR-4443, hsa-miR-4445-3p, hsa-miR-4445-5p, hsa-miR-4446-3p, hsa-miR-4446-5p, hsa-miR-4447, hsa-miR-4448, hsa-miR-4450,
hsa-miR-4451, hsa-miR-4452, hsa-miR-4453, hsa-miR-4454, hsa-miR-4455, hsa-miR-4456, hsa-miR-4457, hsa-miR-4458, hsa-miR-4460, hsa-miR-4463, hsa-miR-4464, hsa-miR-4465, hsa-miR-4466, hsa-miR-4467, hsa-miR-4468, hsa-miR-4469, hsa-miR-4470, hsa-miR-4471, hsa-miR-4472, hsa-miR-4473, hsa-miR-4474-3p, hsa-miR-4475, hsa-miR-4476, hsa-miR-4477a, hsa-miR-4477b,
hsa-miR-4478, hsa-miR-4479, hsa-miR-448, hsa-miR-4480, hsa-miR-4481, hsa-miR-4482-3p, hsa-miR-4483, hsa-miR-4484, hsa-miR-4485-5p, hsa-miR-4486, hsa-miR-4487, hsa-miR-4488, hsa-miR-4490, hsa-miR-4491, hsa-miR-4492, hsa-miR-4493, hsa-miR-4494, hsa-miR-4495, hsa-miR-4496, hsa-miR-4497, hsa-miR-4498, hsa-miR-4499, hsa-miR-449a, hsa-miR-449b-3p, hsa-miR-449b-5p,
hsa-miR-449c-3p, hsa-miR-449c-5p, hsa-miR-4500, hsa-miR-4501, hsa-miR-4503, hsa-miR-4504, hsa-miR-4505, hsa-miR-4506, hsa-miR-4507, hsa-miR-4508, hsa-miR-4509, hsa-miR-450a-1-3p, hsa-miR-450a-2-3p, hsa-miR-450a-5p, hsa-miR-450b-3p, hsa-miR-450b-5p, hsa-miR-4510, hsa-miR-4511, hsa-miR-4512, hsa-miR-4514, hsa-miR-4515, hsa-miR-4516, hsa-miR-4517, hsa-miR-4518, hsa-miR-4519,
hsa-miR-451a, hsa-miR-451b, hsa-miR-452-3p, hsa-miR-452-5p, hsa-miR-4520-2-3p, hsa-miR-4520-3p, hsa-miR-4521, hsa-miR-4522, hsa-miR-4524a-3p, hsa-miR-4524a-5p, hsa-miR-4524b-3p, hsa-miR-4524b-5p, hsa-miR-4525, hsa-miR-4526, hsa-miR-4527, hsa-miR-4528, hsa-miR-4529-3p, hsa-miR-4529-5p, hsa-miR-4530, hsa-miR-4531, hsa-miR-4533, hsa-miR-4534, hsa-miR-4536-3p, hsa-miR-4536-5p, hsa-miR-4537,
hsa-miR-4538, hsa-miR-4539, hsa-miR-454-3p, hsa-miR-454-5p, hsa-miR-455-3p, hsa-miR-455-5p, hsa-miR-4632-3p, hsa-miR-4632-5p, hsa-miR-4633-3p, hsa-miR-4634, hsa-miR-4635, hsa-miR-4638-3p, hsa-miR-4638-5p, hsa-miR-4639-3p, hsa-miR-4639-5p, hsa-miR-4640-3p, hsa-miR-4640-5p, hsa-miR-4641, hsa-miR-4642, hsa-miR-4643, hsa-miR-4644, hsa-miR-4645-3p, hsa-miR-4645-5p, hsa-miR-4646-3p, hsa-miR-4646-5p,
hsa-miR-4647, hsa-miR-4648, hsa-miR-4649-3p, hsa-miR-4649-5p, hsa-miR-4650-3p, hsa-miR-4650-5p, hsa-miR-4651, hsa-miR-4652-3p, hsa-miR-4652-5p, hsa-miR-4653-3p, hsa-miR-4653-5p, hsa-miR-4654, hsa-miR-4656, hsa-miR-4657, hsa-miR-4658, hsa-miR-4659a-3p, hsa-miR-4659a-5p, hsa-miR-4659b-3p, hsa-miR-4659b-5p, hsa-miR-466, hsa-miR-4660, hsa-miR-4661-3p, hsa-miR-4662a-3p, hsa-miR-4662a-5p, hsa-miR-4662b,
hsa-miR-4663, hsa-miR-4664-5p, hsa-miR-4665-5p, hsa-miR-4666a-3p, hsa-miR-4666a-5p, hsa-miR-4666b, hsa-miR-4667-3p, hsa-miR-4667-5p, hsa-miR-4668-3p, hsa-miR-4668-5p, hsa-miR-4669, hsa-miR-4670-3p, hsa-miR-4670-5p, hsa-miR-4671-3p, hsa-miR-4671-5p, hsa-miR-4672, hsa-miR-4673, hsa-miR-4675, hsa-miR-4676-5p, hsa-miR-4677-3p, hsa-miR-4677-5p, hsa-miR-4678, hsa-miR-4679, hsa-miR-4680-3p, hsa-miR-4680-5p,
hsa-miR-4681, hsa-miR-4682, hsa-miR-4683, hsa-miR-4684-3p, hsa-miR-4684-5p, hsa-miR-4685-3p, hsa-miR-4685-5p, hsa-miR-4686, hsa-miR-4687-3p, hsa-miR-4687-5p, hsa-miR-4688, hsa-miR-4689, hsa-miR-4690-3p, hsa-miR-4690-5p, hsa-miR-4691-3p, hsa-miR-4691-5p, hsa-miR-4692, hsa-miR-4693-3p, hsa-miR-4693-5p, hsa-miR-4694-3p, hsa-miR-4694-5p, hsa-miR-4695-3p, hsa-miR-4695-5p, hsa-miR-4696, hsa-miR-4697-3p,
hsa-miR-4697-5p, hsa-miR-4698, hsa-miR-4699-3p, hsa-miR-4699-5p, hsa-miR-4700-3p, hsa-miR-4700-5p, hsa-miR-4701-3p, hsa-miR-4701-5p, hsa-miR-4703-5p, hsa-miR-4704-3p, hsa-miR-4704-5p, hsa-miR-4706, hsa-miR-4707-3p, hsa-miR-4707-5p, hsa-miR-4708-3p, hsa-miR-4708-5p, hsa-miR-4709-3p, hsa-miR-4709-5p, hsa-miR-4710, hsa-miR-4711-3p, hsa-miR-4711-5p, hsa-miR-4712-3p, hsa-miR-4712-5p, hsa-miR-4713-3p, hsa-miR-4713-5p,
hsa-miR-4714-3p, hsa-miR-4714-5p, hsa-miR-4715-3p, hsa-miR-4715-5p, hsa-miR-4716-3p, hsa-miR-4716-5p, hsa-miR-4717-3p, hsa-miR-4717-5p, hsa-miR-4718, hsa-miR-4719, hsa-miR-4720-3p, hsa-miR-4720-5p, hsa-miR-4721, hsa-miR-4722-3p, hsa-miR-4722-5p, hsa-miR-4723-3p, hsa-miR-4723-5p, hsa-miR-4724-3p, hsa-miR-4724-5p, hsa-miR-4725-3p, hsa-miR-4726-3p, hsa-miR-4726-5p, hsa-miR-4727-3p, hsa-miR-4727-5p, hsa-miR-4728-3p
